Organism: Homo sapiens
Source: miEAA, NPInter mature

microRNAs (8):
hsa-miR-130a-3p hsa-miR-744-3p hsa-miR-454-3p hsa-miR-615-3p hsa-miR-4263 hsa-miR-216b-5p hsa-miR-3190-5p hsa-miR-875-3p

microRNA set: CHD5
